# MHC class I receptor activity

Organism: Homo sapiens
Source: Gene Ontology annotations
Aspect: molecular function
Evidence codes: IDA direct assay; IEA electronic annotation; NAS non-traceable author statement; TAS traceable author statement

Combining with an MHC class I protein complex to initiate a change in cellular activity. Class I here refers to classical class I molecules.

Genes annotated directly (6):
- MR1 (major histocompatibility complex, class I-related): enables, TAS PMID:7624800
- KIR3DS1 (killer cell immunoglobulin like receptor, three Ig domains and short cytoplasmic tail 1): enables, NAS PMID:8662091
- LILRB1 (leukocyte immunoglobulin like receptor B1): enables, IDA PMID:17869268; IDA PMID:18094328; IDA PMID:18398485; IDA PMID:18802077; 4 more
- CD160 (CD160 molecule): enables, IDA PMID:15494480
- KLRF1 (killer cell lectin like receptor F1): enables, TAS PMID:10671213
- MFSD6 (major facilitator superfamily domain containing 6): enables, IEA

Complexes and other annotated entities (8):
- Alpha-beta T cell receptor complex, TRBC1 variant: enables, NAS PMID:29789755
- Alpha-beta T cell receptor complex, TRBC2 variant: enables, NAS PMID:29789755
- Classical MHC Ia complex, HLA-A-B2M: enables, NAS PMID:10843695
- Classical MHC Ia complex, HLA-B-B2M: enables, NAS PMID:9892618
- Classical MHC Ia complex, HLA-C-B2M: enables, NAS PMID:10429675
- Nonclassical MHC Ib complex, HLA-E-B2M: enables, NAS PMID:35705051
- Nonclassical MHC Ib complex, HLA-F-B2M: enables, NAS PMID:28636952
- Nonclassical MHC Ib complex, HLA-G-B2M: enables, NAS PMID:15718280

Further genes annotated to more specific terms (14):
- LILRB3 (leukocyte immunoglobulin like receptor B3)
- KIR3DL1 (killer cell immunoglobulin like receptor, three Ig domains and long cytoplasmic tail 1)
- LILRA2 (leukocyte immunoglobulin like receptor A2)
- LILRA4 (leukocyte immunoglobulin like receptor A4)
- LILRA5 (leukocyte immunoglobulin like receptor A5)
- LILRA1 (leukocyte immunoglobulin like receptor A1)
- KIR2DS5 (killer cell immunoglobulin like receptor, two Ig domains and short cytoplasmic tail 5)
- KLRD1 (killer cell lectin like receptor D1)
- LILRA6 (leukocyte immunoglobulin like receptor A6)
- CTSH (cathepsin H)
- LILRB2 (leukocyte immunoglobulin like receptor B2)
- LILRB5 (leukocyte immunoglobulin like receptor B5)
- LILRA3 (leukocyte immunoglobulin like receptor A3)
- LILRB4 (leukocyte immunoglobulin like receptor B4)

Identifier: GO:0032393
Parent terms: is a transmembrane signaling receptor activity; is a immune receptor activity
Child terms with annotated genes: inhibitory MHC class I receptor activity (13); activating MHC class I receptor activity (3)
